Organism: Mus musculus
Source: MSigDB 2026.2.Mm, GO biological process

Members (18):
Sphk2, Zfp750, Abca2, Atg7, Ormdl1, Pla2g6, Prkcd, Sphk1, Gltp, Ormdl2, Sgms1, Paqr4, Sirt3, Samd8, Ormdl3, Enpp7, Smpd3, Ccn1

Gene list: GOBP_REGULATION_OF_SPHINGOLIPID_BIOSYNTHETIC_PROCESS
regulation of sphingolipid biosynthetic process
Exact source: GO:0090153
